GO term: calcitonin gene-related peptide receptor activity
Species: Bos taurus
Database: Gene Ontology annotations
Description: Combining with a calcitonin gene-related polypeptide (CGRP) to initiate a change in cell activity.
Identifier: GO:0001635
Synonyms: calcitonin gene-related polypeptide receptor activity; CGRP receptor
Parent terms: is a calcitonin family receptor activity
Aspect: molecular function
Evidence codes: IBA biological aspect of ancestor; IEA electronic annotation

Genes annotated directly (1):
- CALCRL (calcitonin receptor like receptor): enables, IBA; IEA
